Organism: Schizosaccharomyces pombe
Source: PomBase single-locus phenotype annotations

Genes whose perturbation gives this phenotype (2):
- dnt1 (nucleolar protein Dnt1): dnt1delta (deletion, microscopy) PMID:36108046
- peg1 (CLASP family microtubule-associated protein): cls1-36 (unknown, Not assayed or wild type, microscopy) PMID:18061564

Phenotype: normal mitotic spindle checkpoint activation
A cell cycle checkpoint phenotype in which the mitotic cell cycle spindle assembly checkpoint activation is normal (i.e. indistinguishable from wild type).
Identifier: FYPO:0008032
Parent terms: is a normal mitotic spindle assembly checkpoint
